Abnormal granulocytopoietic cell morphology
Homo sapiens, Human Phenotype Ontology gene annotations

An anomaly of cells involved in the formation of a granulocytes, that is, of the granulocytopoietic cell.

Identifier: HP:0012135
Synonyms: Abnormality of cells of the granulocytic lineage
Parent terms: is a Abnormal bone marrow cell morphology
Child terms with annotated genes: Dysplastic granulopoesis (3); Abnormal number of granulocyte precursors (9); Myelokathexis (2)

Genes with this phenotype in their diseases (2):
- GATA1 (GATA binding protein 1): X-linked dyserythropoietic anemia (OMIM:300835, occasional)
- RARA (retinoic acid receptor alpha): acute promyelocytic leukemia (OMIM:612376)

Further genes annotated to more specific terms (12):
SF3B1, SRP68, KIT, RPL26, TET2, IRF8, SRSF2, CXCR4, CSF3R, CXCR2, ASXL1, RPL18
